microRNA set: MAP kinase activity (GO:0004707)
Species: Mus musculus
Database: miEAA, GO Annotations indirect mature

microRNAs (53):
mmu-let-7b-5p, mmu-miR-106b-5p, mmu-miR-1197-3p, mmu-miR-1224-5p, mmu-miR-124-3p, mmu-miR-125b-5p, mmu-miR-1306-5p, mmu-miR-136-5p, mmu-miR-141-3p, mmu-miR-143-3p, mmu-miR-149-5p, mmu-miR-155-5p, mmu-miR-15a-5p, mmu-miR-17-5p, mmu-miR-181a-5p, mmu-miR-200b-3p, mmu-miR-200c-3p, mmu-miR-20a-5p, mmu-miR-216a-5p, mmu-miR-216b-5p, mmu-miR-297b-3p, mmu-miR-3064-5p, mmu-miR-3085-3p, mmu-miR-324-3p, mmu-miR-326-3p,
mmu-miR-329-3p, mmu-miR-330-5p, mmu-miR-338-5p, mmu-miR-340-5p, mmu-miR-34b-5p, mmu-miR-362-3p, mmu-miR-378a-3p, mmu-miR-466a-3p, mmu-miR-466d-3p, mmu-miR-466d-5p, mmu-miR-466e-3p, mmu-miR-466f, mmu-miR-466f-5p, mmu-miR-466h-5p, mmu-miR-466i-3p, mmu-miR-466i-5p, mmu-miR-466j, mmu-miR-466k, mmu-miR-466l-5p, mmu-miR-466m-5p, mmu-miR-466n-3p, mmu-miR-466n-5p, mmu-miR-467f, mmu-miR-467g, mmu-miR-541-5p,
mmu-miR-669m-3p, mmu-miR-669m-5p, mmu-miR-706
